Relations of Homo sapiens WFDC3 in MSigDB transcription factor motif sets, through Pathway Commons

WFDC3 has its expression controlled by ATF1; ATF2; ATF3; CREB1; E4F1; ELK1; GABPA; GABPB2; GTF3A; JUN; LEF1; PAX2; RFX1.